Organism: Homo sapiens
Source: Probes & Drugs

Targets (112):
- ABCB11 (ATP binding cassette subfamily B member 11): biochemical pActivity 4.22
- ABCG2 (ATP binding cassette subfamily G member 2 (JR blood group)): biochemical pActivity 7.4
- ABL1 (ABL proto-oncogene 1, non-receptor tyrosine kinase): inhibitor; biochemical pActivity 8.7; cellular pActivity 8.92; drug target
- ABL2 (ABL proto-oncogene 2, non-receptor tyrosine kinase): biochemical pActivity 7.7
- ACHE (acetylcholinesterase (Yt blood group)): biochemical pActivity 5.1
- ADORA3 (adenosine A3 receptor): biochemical pActivity 5.13
- ADRA1A (adrenoceptor alpha 1A): cellular pActivity 4.8
- ADRA2B (adrenoceptor alpha 2B): biochemical pActivity 4.72
- ADRA2C (adrenoceptor alpha 2C): biochemical pActivity 4.77
- AGTR1 (angiotensin II receptor type 1): biochemical pActivity 4.6
- AR (androgen receptor): biochemical pActivity 5.5
- AVPR1A (arginine vasopressin receptor 1A): biochemical pActivity 4.64
- BCR (BCR activator of RhoGEF and GTPase): inhibitor; biochemical pActivity 8.7; cellular pActivity 8.92; drug target
- BRAF (B-Raf proto-oncogene, serine/threonine kinase): biochemical pActivity 5.92
- BTK (Bruton tyrosine kinase): biochemical pActivity 5.74
- CAMKK2 (calcium/calmodulin dependent protein kinase kinase 2): biochemical pActivity 5.75
- CCDC6 (coiled-coil domain containing 6): cellular pActivity 6.74
- CDK16 (cyclin dependent kinase 16): biochemical pActivity 5.76
- CDK17 (cyclin dependent kinase 17): biochemical pActivity 6.47
- CDK19 (cyclin dependent kinase 19): inhibitor; biochemical pActivity 7.92
- CDK8 (cyclin dependent kinase 8): inhibitor; biochemical pActivity 8.17
- CHRM2 (cholinergic receptor muscarinic 2): cellular pActivity 5.11
- CHRNA4 (cholinergic receptor nicotinic alpha 4 subunit): biochemical pActivity 4.72
- CRBN (cereblon): cellular pActivity 7.97
- CSF1R (colony stimulating factor 1 receptor): biochemical pActivity 8.07
- CSK (C-terminal Src kinase): biochemical pActivity 7.2
- CYP3A4 (cytochrome P450 family 3 subfamily A member 4): biochemical pActivity 4.94
- DDR1 (discoidin domain receptor tyrosine kinase 1): biochemical pActivity 7.89
- DDR2 (discoidin domain receptor tyrosine kinase 2): biochemical pActivity 7.06
- DDX1 (DEAD-box helicase 1): biochemical pActivity 7.07
- DRD1 (dopamine receptor D1): cellular pActivity 4.8
- DRD2 (dopamine receptor D2): biochemical pActivity 4.82
- DRD3 (dopamine receptor D3): biochemical pActivity 4.82
- EGFR (epidermal growth factor receptor): biochemical pActivity 7.66
- EPHA1 (EPH receptor A1): biochemical pActivity 6.39
- EPHA2 (EPH receptor A2): biochemical pActivity 7.57
- EPHA4 (EPH receptor A4): biochemical pActivity 4.77
- EPHA5 (EPH receptor A5): biochemical pActivity 8.1
- EPHB2 (EPH receptor B2): biochemical pActivity 5.73
- EPHB3 (EPH receptor B3): biochemical pActivity 6.26
- EPHB4 (EPH receptor B4): biochemical pActivity 5.83
- ERBB2 (erb-b2 receptor tyrosine kinase 2): biochemical pActivity 6.92
- FGFR1 (fibroblast growth factor receptor 1): inhibitor; biochemical pActivity 8.92
- FGFR2 (fibroblast growth factor receptor 2): inhibitor; biochemical pActivity 8.8
- FGFR3 (fibroblast growth factor receptor 3): inhibitor; biochemical pActivity 7.89
- FGFR4 (fibroblast growth factor receptor 4): inhibitor; covalent; biochemical pActivity 8.15; cellular pActivity 7.37
- FGR (FGR proto-oncogene, Src family tyrosine kinase): biochemical pActivity 7.42
- FLT1 (fms related receptor tyrosine kinase 1): biochemical pActivity 8.06
- FLT3 (fms related receptor tyrosine kinase 3): inhibitor; biochemical pActivity 8.02; cellular pActivity 7.68
- FRK (fyn related Src family tyrosine kinase): biochemical pActivity 7.96
- FYN (FYN proto-oncogene, Src family tyrosine kinase): biochemical pActivity 8.44
- GAK (cyclin G associated kinase): biochemical pActivity 5.73
- GHSR (growth hormone secretagogue receptor): biochemical pActivity 4.77
- GSK3B (glycogen synthase kinase 3 beta): biochemical pActivity 4.91
- HCK (HCK proto-oncogene, Src family tyrosine kinase): biochemical pActivity 8.52
- HRH1 (histamine receptor H1): biochemical pActivity 4.68
- HRH3 (histamine receptor H3): biochemical pActivity 4.77
- HTR2A (5-hydroxytryptamine receptor 2A): cellular pActivity 6.5
- HTR2B (5-hydroxytryptamine receptor 2B): cellular pActivity 5.5
- HTR2C (5-hydroxytryptamine receptor 2C): biochemical pActivity 5.05
- IRAK1 (interleukin 1 receptor associated kinase 1): biochemical pActivity 6.16
- IRAK4 (interleukin 1 receptor associated kinase 4): biochemical pActivity 6.42
- JAK1 (Janus kinase 1): biochemical pActivity 7.49
- JAK2 (Janus kinase 2): biochemical pActivity 6.77
- KCNH2 (potassium voltage-gated channel subfamily H member 2): biochemical pActivity 5.12
- KDR (kinase insert domain receptor): inhibitor; biochemical pActivity 8.77
- KIT (KIT proto-oncogene, receptor tyrosine kinase): inhibitor; biochemical pActivity 7.99; cellular pActivity 8.02
- LCK (LCK proto-oncogene, Src family tyrosine kinase): inhibitor; biochemical pActivity 8.59
- LRRK2 (leucine rich repeat kinase 2): biochemical pActivity 6.7
- LYN (LYN proto-oncogene, Src family tyrosine kinase): inhibitor; biochemical pActivity 9.17
- MAOA (monoamine oxidase A): biochemical pActivity 5.91
- MAP2K5 (mitogen-activated protein kinase kinase 5): biochemical pActivity 5.53
- MAP3K1 (mitogen-activated protein kinase kinase kinase 1): biochemical pActivity 6.31
- MAP3K20 (mitogen-activated protein kinase kinase kinase 20): biochemical pActivity 7.39
- MAP4K1 (mitogen-activated protein kinase kinase kinase kinase 1): biochemical pActivity 6.11
- MAP4K2 (mitogen-activated protein kinase kinase kinase kinase 2): biochemical pActivity 7.39
- MAP4K4 (mitogen-activated protein kinase kinase kinase kinase 4): biochemical pActivity 6.51
- MAPK11 (mitogen-activated protein kinase 11): biochemical pActivity 6.0
- MAPK14 (mitogen-activated protein kinase 14): biochemical pActivity 6.81
- MAPK9 (mitogen-activated protein kinase 9): biochemical pActivity 5.1
- MAPKAPK2 (MAPK activated protein kinase 2): biochemical pActivity 6.33
- MC3R (melanocortin 3 receptor): biochemical pActivity 4.78
- MELK (maternal embryonic leucine zipper kinase): biochemical pActivity 5.53
- MLNR (motilin receptor): biochemical pActivity 4.85
- MYLK (myosin light chain kinase): biochemical pActivity 7.0
- NR1I2 (nuclear receptor subfamily 1 group I member 2): biochemical pActivity 5.06
- NR3C1 (nuclear receptor subfamily 3 group C member 1): biochemical pActivity 4.68
- NTRK1 (neurotrophic receptor tyrosine kinase 1): biochemical pActivity 7.55
- OPRM1 (opioid receptor mu 1): biochemical pActivity 4.64
- PDE4D (phosphodiesterase 4D): biochemical pActivity 5.12
- PDGFRA (platelet derived growth factor receptor alpha): inhibitor; biochemical pActivity 8.96; cellular pActivity 8.05
- PDGFRB (platelet derived growth factor receptor beta): biochemical pActivity 7.2
- PGR (progesterone receptor): biochemical pActivity 4.54
- PRKACA (protein kinase cAMP-activated catalytic subunit alpha): biochemical pActivity 6.21
- PTK2B (protein tyrosine kinase 2 beta): biochemical pActivity 6.53
- RET (ret proto-oncogene): inhibitor; biochemical pActivity 8.2; cellular pActivity 7.89
- RIPK1 (receptor interacting serine/threonine kinase 1): inhibitor; biochemical pActivity 7.92; cellular pActivity 7.92
- RIPK2 (receptor interacting serine/threonine kinase 2): inhibitor; biochemical pActivity 7.85; cellular pActivity 8.16
- RIPK3 (receptor interacting serine/threonine kinase 3): inhibitor; biochemical pActivity 8.8; cellular pActivity 8.8
- SCN5A (sodium voltage-gated channel alpha subunit 5): cellular pActivity 5.7
- SLC6A2 (solute carrier family 6 member 2): biochemical pActivity 4.55
- SLC6A3 (solute carrier family 6 member 3): biochemical pActivity 4.73
- SLC6A4 (solute carrier family 6 member 4): biochemical pActivity 6.78
- SRC (SRC proto-oncogene, non-receptor tyrosine kinase): inhibitor; biochemical pActivity 8.27
- TAOK3 (TAO kinase 3): biochemical pActivity 5.67
- TBXA2R (thromboxane A2 receptor): cellular pActivity 5.21
- TEK (TEK receptor tyrosine kinase): inhibitor
- TGFBR2 (transforming growth factor beta receptor 2): biochemical pActivity 5.75
- TNIK (TRAF2 and NCK interacting kinase): biochemical pActivity 6.42
- TNK1 (tyrosine kinase non receptor 1): biochemical pActivity 7.08
- ULK3 (unc-51 like kinase 3): biochemical pActivity 5.76
- YES1 (YES proto-oncogene 1, Src family tyrosine kinase): biochemical pActivity 7.86

Compound: PONATINIB
